# slow axonal transport

Organism: Rattus norvegicus
Source: Gene Ontology annotations
Aspect: biological process
Evidence codes: IEP expression pattern

The directed slow movement of non-membranous molecules in nerve cell axons. It is comprised of a Slow Component a (SCa) and a Slow Component b (SCb) which differ in transport rates and protein composition.

Genes annotated directly (1):
- Hspa8 (heat shock protein family A (Hsp70) member 8): involved in, IEP PMID:11933046

Identifier: GO:1990832
Parent terms: is a axo-dendritic transport
